Thrombocytopenia essential
Homo sapiens, Enrichr library Rare Diseases GeneRIF Gene Lists

Set type: genes associated with a disease
Resource: https://www.ncbi.nlm.nih.gov/gene/about-generif

Genes (78):
SELP, ADAMTS13, IL4, FLI1, CYP3A4, RAB27A, CYP2C8, MIR326, UNC13D, AHCY, RBM8A, TNFSF13, CD40LG, MIR15A, UBASH3B, DNMT3AP1, PROS1, IL9, TNFSF13B, SYNGR2, CX3CL1, GFI1B, TPM4, ITGB3, CTLA4,
IFNG, MIR150, CXCR4, CFH, IL10, NAMPT, GATA1, GP1BA, MIR25, FOXP3, MTHFR, STAT3, MIR155, FURIN, TUBB1, MIR96, PF4, NPM1, ABCB1, DNMT3A, CCL2, RUNX1, ACTB, RIGI, NRGN,
CXCL8, GATA2, DNMT3B, VEGFA, MPL, CXCL12, C3, CSF2, IKBKG, THPO, MIR148A, JAK3, DGKE, CFB, JAK2, IL1B, MIR145, CCND1, VWF, ITGA2B, PDGFB, GP1BB, IGH, TNF, ASGR1,
BSX, STIM1, ZFPM1
